Organism: Mus musculus (genes given as human orthologs)
Source: Harmonizome dataset MPO Gene-Phenotype Associations
Set type: phenotype
Association: gene-phenotype associations from phenotyping studies of knockout mice
Measurement: association by various assays depending on phenotype

Genes (37):
- ADAM10 (ADAM metallopeptidase domain 10)
- AKAP13 (A-kinase anchoring protein 13)
- ALDH1A2 (aldehyde dehydrogenase 1 family member A2)
- APH1A (aph-1A gamma-secretase subunit)
- ARID3B (AT-rich interaction domain 3B)
- CDH5 (cadherin 5)
- CSNK2A1 (casein kinase 2 alpha 1)
- CTNNB1 (catenin beta 1)
- EDN1 (endothelin 1)
- EDNRA (endothelin receptor type A)
- EFNB2 (ephrin B2)
- FGFR1 (fibroblast growth factor receptor 1)
- FOXO1 (forkhead box O1)
- GTF2I (general transcription factor IIi)
- GTF2IRD1 (GTF2I repeat domain containing 1)
- HAND2 (heart and neural crest derivatives expressed 2)
- HIF1A (hypoxia inducible factor 1 subunit alpha)
- HOXA1 (homeobox A1)
- ITGAV (integrin subunit alpha V)
- ITGB1 (integrin subunit beta 1)
- KCNH2 (potassium voltage-gated channel subfamily H member 2)
- KIF3A (kinesin family member 3A)
- MAPK7 (mitogen-activated protein kinase 7)
- MECOM (MDS1 and EVI1 complex locus)
- MYCN (MYCN proto-oncogene, bHLH transcription factor)
- NOTCH1 (notch receptor 1)
- OTULIN (OTU deubiquitinase with linear linkage specificity)
- OVOL2 (ovo like zinc finger 2)
- RERE (arginine-glutamic acid dipeptide repeats)
- RIPPLY3 (ripply transcriptional repressor 3)
- SF3B2 (splicing factor 3b subunit 2)
- TBX1 (T-box transcription factor 1)
- TCOF1 (treacle ribosome biogenesis factor 1)
- TDG (thymine DNA glycosylase)
- UBR5 (ubiquitin protein ligase E3 component n-recognin 5)
- UHRF1 (ubiquitin like with PHD and ring finger domains 1)
- VEGFA (vascular endothelial growth factor A)

Gene set: small pharyngeal arch
reduced size of one or more of the branchial arches (Mammalian Phenotype Ontology, MP_0006346)
Link: http://www.informatics.jax.org/searches/Phat.cgi?id=MP:0006346
